Organism: Homo sapiens
Source: Enrichr library Rare Diseases AutoRIF Gene Lists
Set type: genes associated with a disease
Resource: https://amp.pharm.mssm.edu/geneshot/

Genes (107):
FH NNT HP TNF SRI POLE MPI ABO AVP PTER F2 PGF MTHFR ACTA2 HIF1A ADO POMC BAD MAL VIP DAO ABR TFAP2B VCP TFAP2C
LPA ACE INS TBXA2R KCNJ11 MVP NKX2-5 TTPA MOK PTGS1 PAH MAK AGA RHD BOLL TLL1 CA2 PTGS2 SCO2 PCNA NOTO DCC FGR APC GATA6
TBX5 LAT GATA4 ADM SLCO2A1 GAN TTN CD44 CHAT MBP GLS PTS STS CAD TFAP2A AIDA ANG COIL ABCC8 RHO FLNA AFP APCS DAP MYH11
KY TEF GAL CHIA MOS MSN TLE5 TRAF1 MIP ECD ELN TF TGFBR2 CYP2C9 EPO CD14 KIT LCN2 BCR NODAL PTGER4 ATM PVR IDE CRP
PIP NSD1 REN STAR C2 CHD7 ERAS

Set: Patent ductus arteriosus
